PMC2395337__F1
Homo sapiens, Harmonizome dataset PFOCR Pathway Figure Associations 2024

5-Fuorouracil drug pathway demonstrating the interaction of multiple gene products (Pathway Figure Optical Character Recognition, )

Study: PMC2395337
Link: https://pfocr.wikipathways.org/figures/PMC2395337__F1.html
Set type: pathway
Association: protein-pathway associations extracted from figures in published literature
Measurement: association by literature curation

Genes (19):
- NME2 (NME/NM23 nucleoside diphosphate kinase 2)
- FDXR (ferredoxin reductase)
- RRM1 (ribonucleotide reductase catalytic subunit M1)
- NFKB1 (nuclear factor kappa B subunit 1)
- DPYS (dihydropyrimidinase)
- UMPS (uridine monophosphate synthetase)
- NME1 (NME/NM23 nucleoside diphosphate kinase 1)
- MTHFR (methylenetetrahydrofolate reductase)
- DUT (deoxyuridine triphosphatase)
- DPYD (dihydropyrimidine dehydrogenase)
- RRM2 (ribonucleotide reductase regulatory subunit M2)
- FPGS (folylpolyglutamate synthase)
- GGH (gamma-glutamyl hydrolase)
- TP53 (tumor protein p53)
- TYMS (thymidylate synthetase)
- FH (fumarate hydratase)
- UNG (uracil DNA glycosylase)
- TK1 (thymidine kinase 1)
- DHFR (dihydrofolate reductase)
